Disease: aspergillosis
Species: Xenopus tropicalis
Database: Alliance of Genome Resources disease annotations
Description: An opportunistic mycosis that involves a spectrum of diseases of humans and animals caused by members of the genus Aspergillus infecting lungs, brain, kidney, heart, bone, eyes, sinuses, skin and gastrointestinal tract. It is a serious illnesses in people with a weakened immune system.
Identifier: DOID:13564
Synonyms: aspergilloses; infection due to Aspergillus
Parent terms: is a allergic disease; is a opportunistic mycosis; is a Fungal Lung Diseases; is a Hyalohyphomycosis
Child terms with annotated genes: invasive aspergillosis (24)
Evidence codes: IEA electronic annotation

Associated genes (9):
- apcs.2 (amyloid P component, serum, gene 2): marker via orthology, IEA based on CRP (Hsa)
- apcs.3 (amyloid P component, serum gene 1): marker via orthology, IEA based on CRP (Hsa)
- clec4ml (C-type lectin domain family 4 member M like): implicated via orthology, IEA based on CD209 (Hsa)
- crp.1 (C-reactive protein, pentraxin-related, gene 1): marker via orthology, IEA based on CRP (Hsa)
- crp.2 (C-reactive protein, pentraxin-related, gene 2): marker via orthology, IEA based on CRP (Hsa)
- LOC100494223 (protein S100-B): implicated via orthology, IEA based on S100B (Hsa)
- tlr1 (toll-like receptor 1): implicated via orthology, IEA based on TLR6 (Hsa)
- tlr6 (toll like receptor 6): implicated via orthology, IEA based on TLR1 (Hsa), TLR6 (Hsa)
- XB5889249 (provisional ortholog of toll like receptor 1): implicated via orthology, IEA based on TLR1 (Hsa), TLR6 (Hsa)

Further genes annotated to more specific terms (23):
bpi bpi5 bpil cftr cxcl2 cxcl8a cxcl8a.2 cxcl8b.2 cxcr3.2 dennd1b fgf2 il1b itih4 LOC105946938 mbl2 mhc2-dab plat ptx3 tlr9 tnfrsf1a vegfa vegfb XB5763442
